Organism: Homo sapiens
Source: Rat Genome Database disease ontology annotations
Evidence codes: IAGP association of genotype and phenotype

Genes annotated directly (1):
- ELP2 (elongator acetyltransferase complex subunit 2): IAGP from ClinVar; IAGP from OMIM; IAGP from ClinVar PMID:25741868; 1 more

Disease: autosomal recessive intellectual developmental disorder 58
An autosomal recessive intellectual developmental disorder that has material basis in homozygous or compound heterozygous mutation in the ELP2 gene on chromosome 18q12.
Identifier: DOID:0081220
Synonyms: ELP2-RELATED CONDITION; ELP2-RELATED DISORDERS; INTELLECTUAL DISABILITY, AUTOSOMAL RECESSIVE 58; Mental Retardation, Autosomal Recessive 58; MRT58
Parent terms: is a autosomal recessive intellectual developmental disorder
